# BL2356 (MLF1)

Organism: Homo sapiens
Source: Harmonizome dataset NURSA Protein Complexes
Set type: protein complex
Association: protein-protein complex associations by identification of protein in complex recovered using IP-MS
Measurement: protein complex by immuno-precipitation followed by mass spectrometry

Genes (164):
S100A9, TMPO, CLASP1, CCT2, DCD, RCOR1, TUBB, ACTB, TOP2B, NONO, MVP, HSPA8, CSTA, SEPTIN9, RPLP1, GNL3L, RPS6, RACGAP1, CARMIL3, DDX3X, MYH9, CNOT7, CRAMP1, DSG1, DDX17,
EXOSC8, HNRNPC, TCOF1, COPZ1, SPATS2, RPL11, RAB7A, RFC2, DLAT, SEPTIN8, AMY1B, PLOD3, CNOT1, DDB1, HDAC1, SEPTIN7, NPM1, MRTFB, ACTC1, KIF23, TBC1D4, HNRNPM, PUF60, AHNAK, TUBB3,
DSP, NUP58, RPS4X, SEPTIN10, HNRNPH1, MYL6, PCMT1, HSPA5, RPN1, ARHGEF2, PARP1, H4C16, LARS1, KGD4, SERPING1, MYH3, PCNA, U2AF2, MAGED2, PBRM1, RPLP2, ELOC, RFC5, NUMA1, RAB1B,
HMGA1, HRNR, RUVBL2, SF3B2, NT5C3B, DDX3Y, SMARCC2, PSIP1, SYMPK, CNOT9, TACC2, PLOD1, CNOT12, LRP2, H2AC8, TUBA3E, UGT3A1, TUBB6, CLTC, EPRS1, CUX1, MATR3, WDR82, SNRPA, RRP1,
HSPA1B, P4HA1, CALML5, ANLN, GTF2IRD2B, JUP, XRCC6, DDX52, ARHGEF16, TUBB4B, MDC1, LMNA, MRE11, TPM3, TAF9, RPS27A, PRPF4, SPTBN1, RFC3, RFC1, GTF3C5, CCT6A, PTBP1, TOP2A, TARDBP,
GTF2I, CPSF6, NUP153, MTA2, H2BC10, RPS13, TUBA1B, DLST, UBAP2L, FIP1L1, HNRNPU, RPLP0, RARS1, RAVER1, FLNA, COLGALT1, SEPTIN6, FLNB, HNRNPK, RBM39, VIM, SYCP2, NFATC2IP, HLTF, PCBP2,
EEF1D, KPNA1, XRCC5, CALM3, RUVBL1, CCT4, RFC4, HCFC1, ZNF318, RRN3, MYL9, HSPB1, SMR3B, PFKP
